Prostaglandin F2-alpha receptor (PTGFR)
Therapeutic Target Database, successful target

Gene: PTGFR
Synonyms: Prostanoid FP receptor; PGF2-alpha receptor; PGF2 alpha receptor; PGF receptor; FP prostanoid receptor; FP prostaglandin receptor
Class: GPCR rhodopsin
Function: The activity of this receptor is mediated by G proteins which activate a phosphatidylinositol-calcium second messenger system. Initiates luteolysis in the corpus luteum. Isoforms 2 to 7 do not bind PGF2-alpha but are proposed to modulate signaling by participating in variant receptor complexes; heterodimers between isoform 1 and isoform 5 are proposed to be a receptor for prostamides including the synthetic analog bimatoprost. Receptor for prostaglandin F2-alpha (PGF2-alpha).

Drugs by highest clinical status
Approved: Tafluprost (modulator); BOL-303259-X (agonist); Carboprost Tromethamine (modulator); Travoprost (agonist); Latanoprost (agonist); Dinoprostone (antagonist)
Phase 4: LAROPIPRANT (inhibitor)
Phase 3: PGF2ALPHA-IE (modulator)
Phase 2: ONO-9054 (modulator)
Phase 1: PDC-41 (antagonist)
Clinical trial: bimatoprost (free acid form) (agonist); PGF2alpha (agonist)
Patented: BUTAPROST (antagonist)
Investigative: 13,14-dihydro-16-m-chlorophenoxy-w-tetranor-PGF1alpha (agonist); [3H]PGF2alpha (agonist); PDC-31 (antagonist); AL-8810 (agonist); NCX-125 (modulator); AL12180 (agonist); AS604872 (antagonist); fluprostenol (agonist); I-BOP (agonist); cloprostenol (agonist); M&B 28767 (agonist); PGD2 (agonist); carbacyclin (agonist); U46619 (agonist)
